Organism: Homo sapiens
Source: ChEA3, GTEx co-expression library
Content: the 300 genes whose expression follows the factor's most closely across GTEx samples

Co-expressed genes (300):
ZNF607, CCDC180, ABCA17P, CATSPER2, ZNF546, UBTD2, SPATA7, SCAND3, TDRD6, ZNF569, ZNF821, SUGP2, C16orf86, TRIM17, CEP43, GRK4, CYP51A1-AS1, POLR1HASP, BSN-DT, ZFHX2, IQCC, ADNP-AS1, TLCD3B, ALMS1, CIBAR1,
HEATR4, QRICH2, S100PBP, SLX4, ZNF829, DRC5, CCDC171, POMT1, WDR97, STPG1, OPRM1, ZNF610, MNS1, SSX2IP, KLHDC9, TPTE2, DBIL5P, PRRC2A, DBF4B, KPNA5, PRC1-AS1, TSNAXIP1, PCP2, KASH5, FBXO15,
ZNF571-AS1, GPBP1, PTDSS2, SYCE1, LEKR1, AGBL3, C2orf42, BRD8, ZNF385C, SRSF12, TDRKH, SNAPC3, FAM216A, USP42, DDX25, USP44, PIAS2, MCMDC2, ROCK1P1, GPR135, ZNF473, RFPL3S, CABLES2, MAPKBP1, SYCE2,
NOS2P3, GTF2F1, TEKTIP1, CFAP298, HYLS1, DPY19L2P4, SPATA3-AS1, LRRC27, ZFAND4, LRTOMT, WDR93, LINC02395, G2E3, ZIM2, CEP162, TBPL1, EDRF1, CCDC154, SMG7, NEK4, TMEM191C, MIR9-3HG, WBP2NL, DSCR9, SPATA21,
SCNN1D, HLTF, SPATA33, HSPA4L, MEX3B, LINC00533, STKLD1, CCDC74B, MOV10L1, BBIP1, ATXN2L, EFCAB6, CCDC136, DHX30, FIMP1, SPACA9, MARCHF11, CEP164, PRR19, EPHA6, CCDC181, MFF, NPIPB6, TTC21A, SAMD15,
OSCP1, ERICH6B, CCDC157, PLD6, LINC02125, RETREG2, MROH8, SUV39H2, CRAMP1, TSGA10, CCDC89, TEKT3, FAM135B, CATSPERG, SRRM5, IFT122, MEIOC, CEP295, GRIK5, TMPO-AS1, CFAP57, GPR137, SAXO4, CCDC7, MEX3C,
DRC10, PJVK, CETN3, ODF2, APPBP2, SYNGR4, ZFP30, SPATA20, PPIL6, ZNF596, GARIN5A, CFAP99, DYNLRB2, PROCA1, LINC00642, HDGFL2, ODAD4, APH1B, PIH1D2, CFAP53, LEMD1, SMKR1, DRICH1, LRRC37A6P, DPY19L2P2,
KDM4D, PCSK4, PMS1, TULP2, FBXO24, MGA, RIBC1, STAG3, FNDC11, CCDC87, DNAJB7, SPA17, DRC2, MARCHF10, ST7-OT4, LETM2, ANKRD42, OR2H1, SPATA31D1, KIF2C, RGS22, TSPYL5, DNAI7, LINC02076, LINC02396,
LRRC73, ACTL7B, PDZD9, TTLL13, SLFNL1, LIAT1, FAM221B, TMEM270, IRGC, PPM1E, WDR48, PCM1, VWA3B, TSGA10IP, ZBED8L, ERICH2, ZBTB20, FGF14-IT1, IZUMO4, FAM186A, CFAP184, SPACA3, MROH7, CCDC188, FER1L5,
NRAV, SPPL2C, ACTRT2, GGA1, UBE2N, H1-7, UBL4B, GMPS, ALKBH3-AS1, NUTM1, OAZ3, GARIN5B, KIF24, ZNF433, WDR88, CCDC34, TCAM1P, SPDYA, CATSPERE, SNAPC4, EXD1, FANK1, TMEM239, LYZL4, TEX38,
PFN4, NUPR2, LEF1-AS1, SEPTIN12, C16orf90, LINC02901, FAM229B, FAM230I, RIBC2, TBC1D28, PRMT5-AS1, ZNF177, C11orf65, RNF148, SYCE3, LRRC37B, IQCF3, ZNF233, GAS2L1P2, CFAP97D1, RNF133, TTC23L, SMG7-AS1, SPATA17, KIZ-AS1,
SPATA31H1, CCDC116, YBX2, SPMIP4, SLC9B1, SPATA19, DUSP15, ZMYND10, FAM186B, ZNF793, CPA5, COX8C, SPACA1, CSMD2-AS1, LYZL2, SPATA42, TSSK4, EFCAB5, LINC01356, ADAM20, C16orf96, SRPK2, IQCF1, ZNF677, GOLGA2P9

Transcription factor: ZNF709 (zinc finger protein 709)
